# muscle organ morphogenesis

Organism: Homo sapiens
Source: Harmonizome dataset GO Biological Process Annotations 2015
Set type: biological process

The process in which the anatomical structures of muscle are generated and organized. (Gene Ontology, GO_0048644)

Genes (7):
CNTF ARID5B SERP1 TCF15 GSC LIF TBX1

Link: http://amigo.geneontology.org/amigo/term/GO:0048644
